Organism: Homo sapiens
Source: CellMarker 2.0
Tissue: Alveolus
Condition: COVID-19

Marker genes (4):
- CHI3L1 (chitinase 3 like 1): experiment (PMID 33257409)
- ILRN: experiment (PMID 33257409)
- MMP9 (matrix metallopeptidase 9): experiment (PMID 33257409)
- SPP1 (secreted phosphoprotein 1): experiment (PMID 33257409)

Cell type: Macrophage, Alveolus, COVID-19
Cell Ontology: CL:0000235
Papers: Lung transplantation for patients with severe COVID-19. Science translational medicine 2020 (PMID 33257409)
